Abnormal Respiratory System Physiology MP:0002133
Mus musculus, Enrichr library MGI Mammalian Phenotype Level 4 2024

Set type: genes associated with a phenotype
Resource: http://www.informatics.jax.org/

Genes (53):
Adgrf5, Aqp1, Atp7a, Bloc1s6, Bpifb1, Bpnt2, Ccr3, Cebpd, Cftr, Chd2, Chrm3, Cox4i2, Crh, Ctsh, Dnah1, Fbxw7, Fstl1, Gata1, Has3, Hat1, Hmox2, Hydin, Igf1, Ighm, Jam3,
Kcne3, Kdm6b, Lilrb4a, Lrp2, Ltb4r1, Ltbp4, Psap, Mtm1, Myd88, Nfe2l2, Nfib, Nos2, Npc1, Panx1, Prop1, Rock1, Ror1, Runx3, Selenon, Sftpa1, Slc27a4, Stxbp2, Timp3, Tlr2, Tlr3,
Tlr4, Trpv4, Wnt2
